hypertension and brachydactyly syndrome
Caenorhabditis elegans, Alliance of Genome Resources disease annotations

A syndrome characterized by brachydactyly type E, severe salt-independent but age-dependent hypertension, an increased fibroblast growth rate, neurovascular contact at the rostral-ventrolateral medulla, altered baroreflex blood pressure regulation, and increased risk of stroke when untreated that has material basis in heterozygous mutation in PDE3A on 12p12.2.

Identifier: DOID:0111247
Synonyms: Bilginturan brachydactyly; Bilginturan syndrome; BRACHYDACTYLY-ARTERIAL HYPERTENSION SYNDROME; brachydactyly type E with short stature and hypertension; brachydactyly with hypertension; HTNB
Parent terms: is a brachydactyly; is a autosomal dominant disease; is a hypertension; is a syndrome
Evidence codes: IEA electronic annotation

Associated genes (1):
- pde-3 (Phosphodiesterase;putative 3',5'-cyclic phosphodiesterase pde-3): implicated via orthology, IEA based on PDE3A (Hsa)
